Organism: Homo sapiens
Source: DrugCentral

Targets (4):
- ADRA1A (adrenoceptor alpha 1A): gpcr
- ADRA2A (adrenoceptor alpha 2A): gpcr
- ADRB2 (adrenoceptor beta 2): gpcr
- SLC6A2 (solute carrier family 6 member 2): releasing agent; mechanism of action; transporter

Compound: pseudoephedrine
